LTV1 (Homo sapiens): relations recorded in curated interaction databases

LTV1 interacts with ABT1 (BioGRID) [PMID 33961781]; ACE2 (BioGRID) [PMID 36057605]; AHCYL1 (BioGRID) [PMID 35831314]; API5 (IntAct/BioGRID) [PMID 30021884]; APP (BioGRID) [PMID 21244100]; ARID4B (BioGRID) [PMID 35831314]; ATG16L1 (BioGRID) [PMID 30196744, 37689310]; AURKB (IntAct/BioGRID) [PMID 32707033]; BCR (IntAct/BioGRID) [PMID 32707033]; BICD2 (BioGRID) [PMID 28718761]; BMI1 (IntAct/BioGRID) [PMID 27705803]; BRD7 (BioGRID) [PMID 30940648]; BYSL (IntAct/BioGRID) [PMID 22863883, 25416956, 26186194, 28514442, 32296183, 33961781 and 1 more]; CAPZB (BioGRID) [PMID 35271311]; CBX6 (IntAct) [PMID 21282530]; CBX8 (IntAct/BioGRID) [PMID 21282530]; CCNF (BioGRID) [PMID 36114006]; CEP120 (IntAct/BioGRID) [PMID 26638075]; CEP128 (IntAct/BioGRID) [PMID 26638075]; CEP19 (IntAct/BioGRID) [PMID 26638075]; CEP44 (IntAct/BioGRID) [PMID 26638075]; CFTR (IntAct) [PMID 36012204]; CGAS (BioGRID) [PMID 30471916]; CSNK1D (IntAct/BioGRID) [PMID 32707033]; CSNK1G2 (IntAct/BioGRID) [PMID 32707033].
LTV1 interacts with CSNK2A1 (IntAct/BioGRID) [PMID 22113938, 35271311]; CSNK2A2 (BioGRID) [PMID 35271311]; CUL3 (BioGRID) [PMID 35563538]; DCAF4 (BioGRID) [PMID 37689310]; DCTN1 (IntAct/BioGRID) [PMID 26638075, 34079125]; DDRGK1 (BioGRID) [PMID 32160526, 32807901]; DDX10 (BioGRID) [PMID 35271311]; DDX3X (BioGRID) [PMID 34445801]; DEDD (IntAct) [PMID 20195357]; DIRAS3 (BioGRID) [PMID 34079125]; DNAJA1 (BioGRID) [PMID 35831314]; DNAJA2 (BioGRID) [PMID 33957083]; DNAJB13 (BioGRID) [PMID 33957083]; DNAJB4 (BioGRID) [PMID 33957083]; DNAJC1 (BioGRID) [PMID 33957083]; DNAJC2 (BioGRID) [PMID 33957083, 35271311]; DNAJC5G (BioGRID) [PMID 33957083]; DNAJC8 (BioGRID) [PMID 33957083]; DYNLT1 (BioGRID) [PMID 28718761]; DYRK2 (IntAct/BioGRID) [PMID 32707033]; EFTUD2 (BioGRID) [PMID 28515276]; EGLN3 (BioGRID) [PMID 26972000]; EIF3H (BioGRID) [PMID 32269044]; FAS (BioGRID) [PMID 34917906]; FBL (IntAct/BioGRID) [PMID 29568061, 34079125].
LTV1 interacts with FBXW7 (BioGRID) [PMID 33658012]; FGFBP1 (BioGRID) [PMID 33961781]; FMR1 (IntAct) [PMID 32525608]; FTSJ3 (BioGRID) [PMID 24778252]; FZR1 (BioGRID) [PMID 33306668]; G3BP1 (BioGRID) [PMID 35271311]; G3BP2 (BioGRID) [PMID 35271311]; GAS2L2 (IntAct) [PMID 32296183]; GOLGA1 (BioGRID) [PMID 34079125]; GRB7 (BioGRID) [PMID 32360748]; GSK3A (BioGRID) [PMID 36779422]; GSK3B (IntAct/BioGRID) [PMID 29568061, 36779422]; GTF2F2 (BioGRID) [PMID 35831314]; H1-4 (BioGRID) [PMID 33961781]; H2AB2 (BioGRID) [PMID 33961781]; H2AB3 (BioGRID) [PMID 33961781]; H2AC11 (BioGRID) [PMID 33961781]; H2AC13 (BioGRID) [PMID 33961781]; H2AC15 (BioGRID) [PMID 33961781]; H2AC16 (BioGRID) [PMID 33961781]; H2AC17 (BioGRID) [PMID 33961781]; H2AC4 (BioGRID) [PMID 33961781]; H2AC8 (BioGRID) [PMID 33961781]; H3C1 (IntAct/BioGRID) [PMID 29568061]; H3C10 (IntAct/BioGRID) [PMID 29568061].
LTV1 interacts with H3C11 (IntAct/BioGRID) [PMID 29568061]; H3C12 (IntAct/BioGRID) [PMID 29568061]; H3C2 (IntAct/BioGRID) [PMID 29568061]; H3C3 (IntAct/BioGRID) [PMID 29568061]; H3C4 (IntAct/BioGRID) [PMID 29568061]; H3C6 (IntAct/BioGRID) [PMID 29568061]; H3C7 (IntAct/BioGRID) [PMID 29568061]; H3C8 (IntAct/BioGRID) [PMID 29568061]; HEXIM1 (BioGRID) [PMID 29845934]; HNRNPA1 (BioGRID) [PMID 25324306]; HNRNPU (IntAct/BioGRID) [PMID 26496610, 35271311]; HOOK3 (BioGRID) [PMID 28718761]; KIAA0753 (IntAct/BioGRID) [PMID 26638075]; KLF16 (IntAct/BioGRID) [PMID 35140242]; KPNA3 (BioGRID) [PMID 35831314]; KPNB1 (BioGRID) [PMID 35831314]; KRR1 (BioGRID) [PMID 33961781]; LARP7 (BioGRID) [PMID 26725010, 29845934, 33961781]; LIN28A (IntAct/BioGRID) [PMID 24778252, 33961781, 34816099]; LMBR1L (BioGRID) [PMID 31073040]; LRRK2 (IntAct) [PMID 31046837]; LYN (BioGRID) [PMID 34079125]; MAFB (BioGRID) [PMID 31822558]; MAP1B (BioGRID) [PMID 35831314]; MAP1LC3A (IntAct) [PMID 20562859].
LTV1 interacts with MAST1 (IntAct/BioGRID) [PMID 32707033]; MEPCE (BioGRID) [PMID 29845934]; MYC (BioGRID) [PMID 29467282]; MYCN (BioGRID) [PMID 35013218]; MYO6 (IntAct/BioGRID) [PMID 29467281]; NAA40 (BioGRID) [PMID 33916271]; NAP1L1 (BioGRID) [PMID 35831314]; NAP1L4 (BioGRID) [PMID 35831314]; NCL (BioGRID) [PMID 35831314]; NDN (IntAct/BioGRID) [PMID 32529326]; NEIL1 (BioGRID) [PMID 33961781]; NEK7 (IntAct/BioGRID) [PMID 32707033]; NFX1 (BioGRID) [PMID 31059266]; NOB1 (BioGRID) [PMID 35271311]; NOL9 (IntAct/BioGRID) [PMID 28514442]; NOP14 (BioGRID) [PMID 35271311]; NR2C2 (BioGRID) [PMID 30463901]; NR3C1 (BioGRID) [PMID 31182584]; NTRK1 (BioGRID) [PMID 25921289]; OGT (BioGRID) [PMID 32994395]; OTUD6B (BioGRID) [PMID 36059274]; PCGF2 (IntAct/BioGRID) [PMID 28514442, 33961781]; PFKP (BioGRID) [PMID 35831314]; PHB1 (BioGRID) [PMID 27025967]; PNO1 (BioGRID) [PMID 35271311].
LTV1 interacts with POC1A (IntAct/BioGRID) [PMID 26638075]; POC5 (IntAct) [PMID 35709258]; PPIG (BioGRID) [PMID 35831314]; PRDM16 (BioGRID) [PMID 30462309]; PRM2 (BioGRID) [PMID 33961781]; PSKH1 (IntAct/BioGRID) [PMID 32707033]; PTEN (BioGRID) [PMID 31685992]; PURG (BioGRID) [PMID 33961781]; PYHIN1 (BioGRID) [PMID 28077445]; RACK1 (BioGRID) [PMID 35271311]; RAF1 (BioGRID) [PMID 36244648]; RBM39 (BioGRID) [PMID 35271311]; RBM42 (BioGRID) [PMID 35271311]; RBM4B (BioGRID) [PMID 33961781]; RBM8A (BioGRID) [PMID 35271311]; RC3H1 (BioGRID) [PMID 30209976]; RC3H2 (BioGRID) [PMID 30209976]; RCN1 (BioGRID) [PMID 22939629]; RECQL4 (BioGRID) [PMID 29229926]; RIOK2 (BioGRID) [PMID 35271311]; RIOK3 (BioGRID) [PMID 35271311]; RND3 (BioGRID) [PMID 31871319]; RNPS1 (BioGRID) [PMID 33961781]; RPL10 (BioGRID) [PMID 33961781]; RPL11 (BioGRID) [PMID 35831314].
LTV1 interacts with RPL17 (BioGRID) [PMID 33961781]; RPL19 (BioGRID) [PMID 33961781]; RPL31 (BioGRID) [PMID 33961781]; RPL35 (BioGRID) [PMID 33961781]; RPL36AL (BioGRID) [PMID 33961781]; RPS10 (BioGRID) [PMID 33961781]; RPS11 (BioGRID) [PMID 35271311]; RPS13 (BioGRID) [PMID 33961781]; RPS14 (IntAct/BioGRID) [PMID 28514442, 33961781]; RPS16 (BioGRID) [PMID 33961781]; RPS19 (BioGRID) [PMID 33961781]; RPS2 (IntAct/BioGRID) [PMID 26186194, 28514442, 33961781]; RPS20 (BioGRID) [PMID 34079125]; RPS24 (BioGRID) [PMID 33961781]; RPS27 (BioGRID) [PMID 33961781]; RPS3 (IntAct/BioGRID) [PMID 32296183, 33961781]; RPS3A (BioGRID) [PMID 33961781]; RPS4Y1 (BioGRID) [PMID 33961781]; RPS6 (IntAct/BioGRID) [PMID 29568061, 33961781, 34079125]; RPS6KA2 (BioGRID) [PMID 31678930]; RPS6KB2 (BioGRID) [PMID 25324306]; RPS8 (BioGRID) [PMID 33961781]; RPSA (BioGRID) [PMID 26186194, 33961781]; RPSA2 (BioGRID) [PMID 33961781]; RYBP (IntAct) [PMID 34316702].
LTV1 interacts with SERBP1 (BioGRID) [PMID 28695742]; SLX9 (BioGRID) [PMID 34780483, 35271311]; SNRNP200 (BioGRID) [PMID 35831314]; SNRNP70 (BioGRID) [PMID 29802200]; SOX2 (BioGRID) [PMID 34732716]; SPICE1 (IntAct/BioGRID) [PMID 26638075]; SRP19 (BioGRID) [PMID 35271311]; SRRM1 (BioGRID) [PMID 35831314]; SRSF1 (BioGRID) [PMID 33961781]; SRSF6 (BioGRID) [PMID 33961781]; SRSF7 (BioGRID) [PMID 35831314]; STAU1 (BioGRID) [PMID 30948266]; SYK (IntAct/BioGRID) [PMID 32707033]; SYNCRIP (BioGRID) [PMID 29395067]; TEC (IntAct/BioGRID) [PMID 32707033]; TRIM14 (BioGRID) [PMID 29053956]; TRIM25 (BioGRID) [PMID 29117863]; TSR1 (IntAct/BioGRID) [PMID 26344197, 28514442, 33961781, 35271311]; TUBA1B (BioGRID) [PMID 22939629]; UBE2O (BioGRID) [PMID 36273042]; UFL1 (BioGRID) [PMID 32807901]; USH1C (IntAct/BioGRID) [PMID 27173435]; USP7 (BioGRID) [PMID 36243803]; UTP4 (BioGRID) [PMID 34079125]; VHL (BioGRID) [PMID 23612971].
LTV1 interacts with XPO1 (BioGRID) [PMID 26673895]; YBX1 (IntAct) [PMID 25497084]; ZBTB2 (BioGRID) [PMID 33301849]; ZBTB48 (IntAct/BioGRID) [PMID 28514442, 33961781]; ZC3H3 (BioGRID) [PMID 33961781]; ZNF324B (IntAct/BioGRID) [PMID 28514442]; ZRANB1 (BioGRID) [PMID 35944360].